# BW B70C

Organism: Homo sapiens
Source: DSigDB
Evidence: PubChem bioassay activity

Targets (1):
- GLS (glutaminase): Potency 1.7783 uM
